Organism: Drosophila melanogaster
Source: Gene Ontology annotations
Aspect: molecular function
Evidence codes: IBA biological aspect of ancestor; IDA direct assay; IMP mutant phenotype

Genes annotated directly (9):
- Syt1 (Synaptotagmin 1): enables, IDA PMID:20688915
- Syt4 (Synaptotagmin 4): enables, IDA PMID:20688915
- drpr (draper): enables, IDA PMID:23420848
- AnxB10 (Annexin B10): enables, IBA
- AnxB11 (Annexin B11): enables, IBA
- Abp1 (Actin binding protein 1): enables, IDA PMID:22467854
- NimC4 (Nimrod C4): enables, IDA PMID:23754750
- AnxB9 (Annexin B9): enables, IBA
- snz (snazarus): enables, IMP PMID:31422916

GO term: phosphatidylserine binding
Binding to phosphatidylserine, a class of glycophospholipids in which a phosphatidyl group is esterified to the hydroxyl group of L-serine.
Identifier: GO:0001786
Parent terms: is a phospholipid binding; is a anion binding; is a modified amino acid binding
